Phenotype: Small proximal tibial epiphyses
Species: Homo sapiens
Database: Human Phenotype Ontology gene annotations
Description: Reduced size of the proximal epiphysis of the tibia.
Identifier: HP:0012284
Synonyms: Small end part of innermost shankbone; Small end part of innermost shinbone
Parent terms: is a Small epiphyses; is a Abnormality of the proximal tibial epiphysis

Genes with this phenotype in their diseases (5):
- RTL1 (retrotransposon Gag like 1): Kagami-Ogata syndrome due to paternal uniparental disomy of chromosome 14 (ORPHA:96334, occasional)
- MEG3 (maternally expressed 3): Kagami-Ogata syndrome due to paternal uniparental disomy of chromosome 14 (ORPHA:96334, occasional)
- DLK1 (delta like non-canonical Notch ligand 1): Kagami-Ogata syndrome due to paternal uniparental disomy of chromosome 14 (ORPHA:96334, occasional)
- COL11A1 (collagen type XI alpha 1 chain): Marshall syndrome (OMIM:154780)
- MIR140 (microRNA 140): spondyloepiphyseal dysplasia, nishimura type (OMIM:618618, 1/1)
